Organism: Danio rerio
Source: Alliance of Genome Resources disease annotations
Evidence codes: IEA electronic annotation

Associated genes (2):
- tlr4ba (toll-like receptor 4b, duplicate a): marker via orthology, IEA based on Tlr4 (Rno)
- tnfa (tumor necrosis factor a (TNF superfamily, member 2)): marker via orthology, IEA based on Tnf (Rno)

Disease: hepatorenal syndrome
An acute kidney failure that is characterized by severe renal vasoconstriction.
Identifier: DOID:11823
Parent terms: is a syndrome; is a acute kidney failure; is a liver disease
